Phenotype: prion state: abnormal
Species: Saccharomyces cerevisiae S288C
Database: Saccharomyces Genome Database phenotype annotations
Description: The presence or absence of prions.

Genes whose perturbation gives this phenotype (4):
- SLA2 (Sla2p): null, classical genetics PMID:16382152
- END3 (End3p): null, classical genetics PMID:16382152
- ACT1 (actin): reduction of function, classical genetics PMID:16382152
- SLA1 (cytoskeletal protein-binding protein SLA1): null, classical genetics PMID:16382152
